Gene list: Juvenile Rheumatoid Arthritis
Species: Homo sapiens
Database: Harmonizome dataset DisGeNET Gene-Disease Associations
Description: A rheumatoid arthritis that involves an autoimmune disease onset in children under 16 which attacks the healthy cells and tissue of located_in joint. (Human Disease Ontology, DOID_676)
Link: https://www.disgenet.org/browser/0/1/0/C3714757
Set type: disease
Association: gene-disease associations curated from genetic association studies
Measurement: genetic association by data aggregation from genome-wide association and other genetic association studies

Genes (172):
ABCB1 ABCC3 ACE ADA ADRB2 AFF3 ANGPT1 ANXA11 ARR3 ATN1 BTG3 C2 CALCR CARD8 CASR CAT CCL17 CCL2 CCL20 CCL22 CCL5 CCN6 CCR4 CCR5 CCR7
CD14 CD226 CIITA CLEC16A COMP CRP CRYGD CSF2 CSF3 CTLA4 CXADR CXCL10 CXCL16 CXCL8 CXCR3 CXCR4 CXCR6 DCLRE1C DEK DGKZ ENG ENTPD1 ERAP1 ESR1 FAS
FBN1 FCRL3 FLNB FOXP3 GATA3 GH1 GHR GSTM1 GSTP1 GSTT1 HDAC9 HLA-A HLA-B HLA-C HLA-DMA HLA-DMB HLA-DPB1 HLA-DQA1 HLA-DQB1 HLA-DRB1 HLA-DRB3 HLA-DRB5 HLA-G HMGB1 HMGB2
HMGN2 HMOX1 HSPA14 HSPD1 HYAL1 IFNG IGF1 IL10 IL13 IL15 IL17A IL18 IL1A IL1B IL1RN IL2 IL21 IL23R IL2RA IL32 IL33 IL37 IL4 IL6 IL6R
IL6ST IL7R IRAK1 IRF1 IRF5 ISG20 ITPA LACC1 LEP LPP LRBA LTA MBL2 MECP2 MEFV MIF MMP1 MTHFR NAA25 NAMPT NDEL1 NFKBIA NGF NLRP1 NLRP3
NR1I3 NT5E NXF1 PADI4 POSTN PRKAR1A PSMB8 PSMB9 PTPN2 PTPN22 PTX3 PYDC1 RBM45 RBP3 S100A1 S100A12 S100B SAA1 SAG SEC14L2 SELE SELP SH2D2A SLC11A1 SPG7
SPP1 STAT4 SUMO4 TAP1 TAPBP TGFB1 TLR10 TLR4 TNF TNFRSF11B TNFRSF1B TP53 TRAF1 TREM1 TRIM13 USO1 VDR VEGFA VIL1 VIM VTCN1 ZMIZ1
